Organism: Homo sapiens
Source: Rat Genome Database disease ontology annotations
Evidence codes: EXP inferred from experiment; IEA electronic annotation; ISO sequence orthology

Genes annotated directly (11):
- ACE (angiotensin I converting enzyme): IEA from GAD PMID:15118671
- AGT (angiotensinogen): EXP from CTD PMID:22497828
- ATG3 (autophagy related 3): treatment, ISO PMID:29039471
- ATG7 (autophagy related 7): treatment, ISO PMID:29039471
- BECN1 (beclin 1): treatment, ISO PMID:29039471
- NOS1 (nitric oxide synthase 1): ISO PMID:17607508
- PPARG (peroxisome proliferator activated receptor gamma): ISO PMID:18783396
- RXRA (retinoid X receptor alpha): ISO PMID:19791468
- SLC25A4 (solute carrier family 25 member 4): ISO PMID:21169901
- SMAD3 (SMAD family member 3): ISO PMID:19080654
- TNXB (tenascin XB): ISO PMID:19080654

Disease: alcoholic cardiomyopathy
Disease of CARDIAC MUSCLE resulting from chronic excessive alcohol consumption. Myocardial damage can be caused by: (1) a toxic effect of alcohol; (2) malnutrition in alcoholics such as THIAMINE DEFICIENCY; or (3) toxic effect of additives in alcoholic beverages such as COBALT. This disease is usually manifested by DYSPNEA and palpitations with CARDIOMEGALY and congestive heart failure (HEART FAILURE).
Identifier: DOID:12935
Synonyms: alcohol-induced heart muscle disease; dilated cardiomyopathy secondary to alcohol
Parent terms: is a extrinsic cardiomyopathy; is a Alcohol-Related Disorders
